aneuploidy
Homo sapiens, Harmonizome dataset GeneRIF Biological Term Annotations

chromosome count is not an exact multiple of the haploid number (Mammalian Phenotype Ontology, MP_0004024)

Set type: biological term
Association: gene-biological term associations from literature-supported statements describing functions of genes
Measurement: association by literature curation

Genes (76):
ADAM12, APC, AURKA, AURKB, BCL6, BCR, BDNF, BIRC5, BLNK, BRCA1, BUB1, BUB1B, BUB3, CDK2, CDKN2A, CDT1, CEACAM5, CENPA, CENPH, CHD1L, CLASP2, CROCC, DAPK1, DYRK1A, EGFR,
ESPL1, ESR1, FBXW7, GATA6, HRAS, HSF1, HSP90AA1, JAK2, KLK3, LCN1, LMNA, MAD1L1, MAD2L1, MAD2L1BP, MAPRE2, MDM2, MET, MKI67, MTHFR, NQO1, NUMB, NUP88, ORC1, PEBP1, PGR,
PLK1, POLL, PPARG, PTTG1, RANBP1, RASSF1, RB1, RBX1, SALL4, SFN, SPINK7, STAG2, SYCP3, TACC3, TERT, TLX1, TMTC1, TMTC2, TP53, TP73, TPT1, TTK, UBE2C, USP7, VHL,
ZNF365
